GO term: adenosylhomocysteinase activity
Species: Arabidopsis thaliana
Database: Gene Ontology annotations
Description: Catalysis of the reaction: S-adenosyl-L-homocysteine + H2O = adenosine + L-homocysteine.
Identifier: GO:0004013
Parent terms: is a hydrolase activity, acting on carbon-sulfur bonds
Aspect: molecular function
Evidence codes: IBA biological aspect of ancestor; IEA electronic annotation; IMP mutant phenotype

Genes annotated directly (2):
- HOG1 (S-adenosyl-L-homocysteine hydrolase): enables, IMP PMID:15659630; IEA; IBA
- SAHH2 (S-adenosyl-l-homocysteine (SAH) hydrolase 2): enables, IEA; IBA
